# 15771776-Table1

Organism: Homo sapiens
Source: Harmonizome dataset GeneSigDB Published Gene Signatures
Set type: PubMedID
Association: gene-PubMedID associations by PubMedID of publication reporting gene signature
Measurement: association by data aggregation

Genes (35):
- BMP6 (bone morphogenetic protein 6)
- MEN1 (menin 1)
- GEM (GTP binding protein overexpressed in skeletal muscle)
- RGS4 (regulator of G protein signaling 4)
- PKD1 (polycystin 1, transient receptor potential channel interacting)
- SH3BP2 (SH3 domain binding protein 2)
- CLK1 (CDC like kinase 1)
- PPAT (phosphoribosyl pyrophosphate amidotransferase)
- FGFR4 (fibroblast growth factor receptor 4)
- TOP1 (DNA topoisomerase I)
- TGFB1 (transforming growth factor beta 1)
- RASSF7 (Ras association domain family member 7)
- CHGB (chromogranin B)
- ERBB2 (erb-b2 receptor tyrosine kinase 2)
- CHAF1A (chromatin assembly factor 1 subunit A)
- BIN1 (bridging integrator 1)
- MMP17 (matrix metallopeptidase 17)
- LITAF (lipopolysaccharide induced TNF factor)
- SPARC (secreted protein acidic and cysteine rich)
- BTG2 (BTG anti-proliferation factor 2)
- SPTA1 (spectrin alpha, erythrocytic 1)
- PMEL (premelanosome protein)
- MMP16 (matrix metallopeptidase 16)
- NRAS (NRAS proto-oncogene, GTPase)
- HGS (hepatocyte growth factor-regulated tyrosine kinase substrate)
- CHL1 (cell adhesion molecule L1 like)
- CNTF (ciliary neurotrophic factor)
- GAS6 (growth arrest specific 6)
- CDH15 (cadherin 15)
- NEK3 (NIMA related kinase 3)
- MICB (MHC class I polypeptide-related sequence B)
- CDC7 (cell division cycle 7)
- BMP1 (bone morphogenetic protein 1)
- SIVA1 (SIVA1 apoptosis inducing factor)
- COL11A1 (collagen type XI alpha 1 chain)

Study: PMID:15771776
Link: http://genesigdb.org/genesigdb/signaturedetail.jsp?signatureId=15771776-Table1
